Relations of Homo sapiens ALOX15B in curated interaction databases, through Pathway Commons

ALOX15B interacts with CCDC115 (IntAct/BioGRID) [PMID 32296183]; CCR1 (BioGRID) [PMID 33961781]; CTAG1A (IntAct/BioGRID) [PMID 32296183]; CTAG1B (IntAct/BioGRID) [PMID 32296183]; ERAL1 (BioGRID) [PMID 22939629]; FERMT2 (BioGRID) [PMID 33961781]; FOXN3 (BioGRID) [PMID 33961781]; KBTBD2 (IntAct/BioGRID) [PMID 28514442, 33961781]; KCNF1 (IntAct/BioGRID) [PMID 32296183]; KIF3A (IntAct/BioGRID) [PMID 28514442, 33961781]; NPM1 (BioGRID) [PMID 32296183]; NPPA (IntAct/BioGRID) [PMID 28514442, 33961781]; PINK1 (BioGRID) [PMID 33961781]; PML (BioGRID) [PMID 32296183]; PPARG (BioGRID) [PMID 15698583]; PTDSS1 (BioGRID) [PMID 33961781]; RARA (IntAct/BioGRID) [PMID 32296183]; RPH3A (IntAct/BioGRID) [PMID 28514442, 33961781]; RXRA (BioGRID) [PMID 15698583]; SH2D3A (BioGRID) [PMID 33961781]; TAF5L (IntAct/BioGRID) [PMID 28514442, 33961781]; TRAIP (IntAct/BioGRID) [PMID 32296183]; TRIM21 (IntAct/BioGRID) [PMID 32296183]; TTL (BioGRID) [PMID 35831314].